# metanephros (part 3 of 13)

Organism: Mus musculus
Source: Alliance of Genome Resources curated wild-type expression
Aspect: anatomical structure
Further genes annotated only to more specific terms: 915

Genes expressed here, continued:
- Cep290: (TS26, western) PMID:40247090; (TS26, RT-PCR) PMID:40247090
- Cep295nl: (TS28, RT-PCR) PMID:16985004; (TS22, RNA in situ) PMID:16985004; 2 more
- Cep83: (TS28, knock-in reporter) PMID:24194600; (TS21, RNA in situ)
- Cep97: (TS28, knock-in reporter) PMID:24194600; (TS26, RT-PCR) PMID:40247090
- Cer1: (TS19, RT-PCR) PMID:22114682; (TS23, RT-PCR) PMID:22114682; 2 more
- Cerk: (TS22, RNA in situ) PMID:14681479; (TS28, northern) PMID:11956206
- Cers5: (TS28, knock-in reporter) PMID:24194600
- Ces2g: (TS22, RNA in situ) PMID:14681479
- Ces4a: (TS28, knock-in reporter) PMID:24194600
- Cetn3: (TS23, RNA in situ) PMID:21267068
- Cfap126 (cilia and flagella associated protein 126): (TS28, RT-PCR) PMID:22153975
- Cfap144: (TS28, RT-PCR) PMID:30279523
- Cfap157: (TS28, RT-PCR) PMID:27965440
- Cfap161: (TS28, RT-PCR) PMID:34172766
- Cfap20: (TS28, northern) PMID:8688464
- Cfap206: (TS28, RT-PCR) PMID:32376681
- Cfap276: (TS28, RT-PCR) PMID:31199454
- Cfap298: (TS22, RNA in situ) PMID:12466854; (TS28, RT-PCR) PMID:12466854
- Cfap410: (TS28, RT-PCR) PMID:12466854; (TS22, RNA in situ) PMID:14681479; 1 more
- Cfap57: (TS28, RT-PCR) PMID:21574244
- Cfap68: (TS28, knock-in reporter) PMID:24194600
- Cfap69: (TS28, knock-in reporter) PMID:24194600
- Cfh: (TS28, RNA in situ); (TS26, RNA in situ)
- Cfl1: (TS21, RNA in situ) PMID:15649475; (TS28, western) PMID:15649475; 3 more
- Cfl2: (TS28, northern) PMID:11809832
- Cftr (CF transmembrane conductance regulator): (TS28, RT-PCR) PMID:1377165; (TS28, northern) PMID:1377165
- Cgn: (TS28, knock-in reporter) PMID:24194600
- Cgref1: (TS23, RNA in situ); (TS28, RNA in situ)
- Ch25h: (TS28, knock-in reporter) PMID:24194600
- Chac1: (TS28, northern) PMID:22445366
- Chaf1b (chromatin assembly factor 1, subunit B): (TS28, RT-PCR) PMID:12466854; (TS22, RNA in situ) PMID:12466854; 1 more
- Chd2 (chromodomain helicase DNA binding protein 2): (TS22, RNA in situ) PMID:14681479; (TS22, RNA in situ) PMID:30277262; 1 more
- Chd3 (chromodomain helicase DNA binding protein 3): (TS28, northern) PMID:9407065
- Chd4: (TS28, knock-in reporter) PMID:24194600; (TS21, immunohistochemistry) PMID:23201013; 1 more
- Chd7: (TS20, RNA in situ) PMID:16207732; (TS20, RNA in situ) PMID:30277262; 3 more
- Chd8: (TS22, RNA in situ) PMID:30277262; (TS20, RNA in situ) PMID:30277262
- Chdh: (TS28, western) PMID:28663368; (TS22, RNA in situ) PMID:14681479; 2 more
- Chek1 (checkpoint kinase 1): (TS23, northern) PMID:9278511; (TS28, northern) PMID:9278511
- Chek2: (TS28, knock-in reporter) PMID:24194600
- Chga: (TS28, RT-PCR)
- Chi3l1: (TS28, RT-PCR) PMID:25294623
- Chic1: (TS28, northern) PMID:9321471
- Chic2: (TS28, knock-in reporter) PMID:24194600
- Chil3 (chitinase-like 3): (TS28, RT-PCR) PMID:25294623
- Chil4: (TS28, RT-PCR) PMID:25294623
- Chka: (TS24, RNA in situ) PMID:15226823
- Chlsn: (TS28, knock-in reporter) PMID:24194600
- Chmp2b: (TS28, western) PMID:25698751
- Chmp3: (TS28, knock-in reporter) PMID:24194600
- Chmp4b: (TS28, western) PMID:25698751
- Chmp4c: (TS28, knock-in reporter) PMID:24194600
- Chn1: (TS28, knock-in reporter) PMID:24194600
- Chp2: (TS28, knock-in reporter) PMID:24194600
- Chpt1: (TS28, knock-in reporter) PMID:24194600
- Chrac1: (TS28, knock-in reporter) PMID:24194600
- Chrd: (TS22, RNA in situ) PMID:14681479; (TS21, RNA in situ) PMID:10767089; 3 more
- Chrdl1: (TS28, northern) PMID:11401399; (TS28, northern) PMID:11118896
- Chrdl2: (TS28, northern) PMID:14660436
- Chrna2: (TS28, RT-PCR)
- Chrna4: (TS22, RNA in situ) PMID:17953485; (TS22, RNA in situ) PMID:14681479
- Chrna7 (cholinergic receptor, nicotinic, alpha polypeptide 7): (TS28, knock-in reporter) PMID:24194600
- Chrnb2: (TS22, RNA in situ) PMID:14681479; (TS28, knock-in reporter) PMID:24194600; 2 more
- Chst11: (TS22, RNA in situ) PMID:14681479
- Chst13: (TS22, RNA in situ) PMID:15953540
- Chst15: (TS22, RNA in situ) PMID:14681479
- Chst2: (TS28, northern) PMID:10435581; (TS28, northern) PMID:9712885; 2 more
- Chst3: (TS28, RT-PCR); (TS28, knock-in reporter)
- Chst4 (carbohydrate sulfotransferase 4): (TS28, northern) PMID:10435581
- Chst7: (TS28, northern) PMID:10913333
- Chst8 (carbohydrate sulfotransferase 8): (TS28, knock-in reporter) PMID:24194600
- Chsy1: (TS22, RNA in situ) PMID:14681479
- Chtf18: (TS28, knock-in reporter) PMID:24194600
- Chtop (chromatin target of PRMT1): (TS24, immunohistochemistry) PMID:19858291
- Chuk: (TS28, RT-PCR); (TS28, RT-PCR) PMID:19703589
- Cib1: (TS28, knock-in reporter) PMID:24194600; (TS28, northern) PMID:17975111; 1 more
- Cib2: (TS23, RNA in situ) PMID:28705898
- Cideb: (TS23, RNA in situ)
- Cilk1: (TS28, knock-in reporter) PMID:24194600
- Cilp (cartilage intermediate layer protein, nucleotide pyrophosphohydrolase): (TS28, RT-PCR) PMID:21880736
- Cilp2: (TS28, RT-PCR) PMID:21880736
- Ciroz: (TS28, knock-in reporter) PMID:24194600
- Cisd1: (TS28, RT-PCR) PMID:17376863
- Cish: (TS28, RT-PCR) PMID:41507385
- Cit: (TS28, northern) PMID:8543060
- Cited1: (TS23, immunohistochemistry) PMID:17615577; (TS24, western) PMID:23308048; 5 more
- Cited2: (TS23, RT-PCR) PMID:17615577; (TS23, knock-in reporter) PMID:17615577; 1 more
- Cited4: (TS23, RT-PCR) PMID:17615577; (TS28, knock-in reporter) PMID:24194600; 1 more
- Ciz1: (TS28, RT-PCR) PMID:22366453; (TS28, northern) PMID:22366453; 1 more
- CJ186046Rik: (TS23, RNA in situ)
- Ckap4: (TS28, knock-in reporter) PMID:24194600
- Ckb: (TS28, knock-in reporter) PMID:24194600
- Ckmt1: (TS28, western) PMID:24587121; (TS28, RT-PCR) PMID:24587121; 1 more
- Ckmt2: (TS28, RT-PCR) PMID:24587121
- Clca1: (TS28, RT-PCR) PMID:19210762
- Clca2: (TS28, RT-PCR) PMID:19210762; (TS28, RT-PCR)
- Clca3a1: (TS28, RT-PCR) PMID:11483609; (TS28, RT-PCR) PMID:19210762
- Clca3a2: (TS23, RNA in situ) PMID:21267068; (TS28, RT-PCR) PMID:11483609; 1 more
- Clca3b: (TS28, RT-PCR) PMID:19210762
- Clcc1 (chloride channel CLIC-like 1): (TS28, knock-in reporter) PMID:24194600
- Clcf1: (TS26, RT-PCR) PMID:15683542; (TS24, RT-PCR) PMID:15683542
- Clcn3: (TS28, northern) PMID:7665160; (TS28, knock-in reporter) PMID:24194600
- Clcn5: (TS26, RNA in situ)
- Clcnka: (TS26, RNA in situ); (TS28, knock-in reporter) PMID:24194600; 1 more
- Clcnkb: (TS26, RNA in situ); (TS28, RNA in situ)
- Cldn1: (TS24, RT-PCR) PMID:16520537; (TS28, RT-PCR) PMID:16520537; 5 more
- Cldn10: (TS28, RNA in situ); (TS28, RT-PCR) PMID:22275141; 6 more
- Cldn11: (TS20, RT-PCR) PMID:16520537; (TS28, RT-PCR) PMID:16520537; 5 more
- Cldn12: (TS28, knock-in reporter) PMID:24194600; (TS28, RT-PCR) PMID:22275141
- Cldn13: (TS27, RT-PCR) PMID:20844758; (TS28, knock-in reporter) PMID:24194600; 1 more
- Cldn14 (claudin 14): (TS28, RT-PCR) PMID:22275141; (TS28, RT-PCR) PMID:12466854; 1 more
- Cldn15: (TS28, RT-PCR) PMID:22275141
- Cldn16: (TS24, RT-PCR) PMID:16520537; (TS23, immunohistochemistry) PMID:16520537; 6 more
- Cldn17: (TS28, RT-PCR) PMID:22275141
- Cldn18: (TS28, RT-PCR) PMID:22275141
- Cldn19 (claudin 19): (TS28, knock-in reporter) PMID:24194600; (TS26, RNA in situ); 1 more
- Cldn2: (TS28, RT-PCR) PMID:22275141; (TS28, RT-PCR) PMID:16520537; 4 more
- Cldn20 (claudin 20): (TS28, RT-PCR) PMID:22275141
- Cldn22: (TS28, RT-PCR) PMID:22275141
- Cldn23: (TS28, RT-PCR) PMID:22275141
- Cldn24 (claudin 24): (TS28, RT-PCR) PMID:22275141; (TS28, RT-PCR) PMID:21276448
- Cldn25: (TS26, RT-PCR) PMID:26729464; (TS28, RT-PCR) PMID:26729464
- Cldn3: (TS20, RT-PCR) PMID:16520537; (TS22, RT-PCR) PMID:16520537; 7 more
- Cldn4: (TS28, northern) PMID:9878248; (TS22, RT-PCR) PMID:16520537; 7 more
- Cldn5: (TS21, RNA in situ); (TS28, RT-PCR) PMID:22275141; 2 more
- Cldn6: (TS28, RT-PCR) PMID:22275141; (TS28, RT-PCR) PMID:18213590; 3 more
- Cldn7: (TS28, RT-PCR) PMID:22275141
- Cldn8: (TS26, RT-PCR) PMID:16520537; (TS28, RNA in situ); 10 more
- Cldn9: (TS28, RT-PCR) PMID:22275141
- Cldnd1 (claudin domain containing 1): (TS28, RT-PCR) PMID:21276448
- Clec10a: (TS28, RT-PCR) PMID:12016228
- Clec18a: (TS22, RNA in situ) PMID:22432025; (TS20, RT-PCR) PMID:22432025; 3 more
- Clec1a (C-type lectin domain family 1, member a): (TS23, RNA in situ) PMID:21267068
- Clec2d: (TS23, immunohistochemistry) PMID:11278931; (TS23, RNA in situ) PMID:11278931; 5 more
- Clec3b: (TS28, knock-in reporter) PMID:24194600
- Clec4d: (TS28, northern) PMID:9660840
- Clec4n: (TS28, RT-PCR) PMID:31202927
- Clec7a: (TS28, RT-PCR) PMID:31202927
- Clgn: (TS28, RT-PCR)
- Clic4: (TS27, western) PMID:26786190
- Clic5: (TS28, knock-in reporter) PMID:24194600; (TS27, RT-PCR) PMID:17021174; 4 more
- Clic6: (TS24, RT-PCR) PMID:19998061; (TS23, RNA in situ); 4 more
- Clip2: (TS28, northern) PMID:9427243
- Clip3: (TS26, western) PMID:23482493
- Clk1: (TS28, northern) PMID:9307018
- Clk2: (TS28, northern) PMID:9307018
- Clk3: (TS28, northern) PMID:9307018
- Clk4: (TS28, northern) PMID:9307018
- Clmn: (TS23, RNA in situ); (TS28, RT-PCR) PMID:11386753; 1 more
- Cln3 (CLN3 lysosomal/endosomal transmembrane protein, battenin): (TS24, RNA in situ) PMID:27453211
- Cln5: (TS28, northern) PMID:15207259
- Cln8: (TS28, RT-PCR) PMID:15826318; (TS28, northern) PMID:15826318
- Clns1a: (TS28, northern) PMID:9073507
- Clock: (TS28, RT-PCR) PMID:35149920; (TS22, RNA in situ) PMID:14681479
- Clp1: (TS20, RNA in situ)
- Clpb: (TS28, western) PMID:41424860
- Clpp: (TS28, northern) PMID:10754102
- Clpx: (TS28, knock-in reporter) PMID:24194600
- Clrn3: (TS26, RNA in situ); (TS28, RNA in situ)
- Clspn: (TS28, knock-in reporter) PMID:24194600
- Cltrn: (TS22, RT-PCR) PMID:33737325; (TS21, RNA in situ); 5 more
- Clu: (TS26, RNA in situ); (TS26, RNA in situ) PMID:8354695; 6 more
- Cluh: (TS26, western) PMID:28188211; (TS28, western) PMID:28188211
- Clvs1: (TS28, knock-in reporter) PMID:24194600
- Clybl: (TS28, knock-in reporter) PMID:24194600
- Cmas: (TS22, RNA in situ) PMID:14681479
- Cmklr2: (TS27, RT-PCR) PMID:24589776; (TS28, RT-PCR) PMID:24589776
- Cmpk1: (TS22, RNA in situ) PMID:14681479
- Cmpk2: (TS28, knock-in reporter) PMID:24194600
- Cmtm8: (TS23, RNA in situ) PMID:21267068
- Cmtr1: (TS28, RT-PCR) PMID:40902840
- Cmtr2: (TS28, knock-in reporter) PMID:24194600
- Cnbp (cellular nucleic acid binding protein): (TS22, RNA in situ); (TS20, RNA in situ)
- Cndp1: (TS22, RNA in situ) PMID:14681479
- Cndp2: (TS22, RNA in situ) PMID:14681479
- Cnih1: (TS22, RNA in situ) PMID:14681479
- Cnih2: (TS28, knock-in reporter) PMID:24194600; (TS22, RNA in situ) PMID:14681479
- Cnn1: (TS28, RT-PCR) PMID:22157009
- Cnnm2: (TS28, knock-in reporter) PMID:24194600; (TS26, immunohistochemistry) PMID:28033128; 3 more
- Cnnm4: (TS28, RT-PCR) PMID:33859252
- Cnot1: (TS22, RNA in situ) PMID:14681479; (TS28, western) PMID:21741365
- Cnot10: (TS28, western) PMID:21741365
- Cnot2: (TS28, western) PMID:21741365
- Cnot3: (TS28, western) PMID:30733279
- Cnot6: (TS22, RNA in situ) PMID:14681479; (TS28, RT-PCR) PMID:30478191; 1 more
- Cnot6l (CCR4-NOT transcription complex, subunit 6-like): (TS28, RT-PCR) PMID:30478191; (TS28, western) PMID:21741365
- Cnot7: (TS28, western) PMID:21741365
- Cnot8: (TS28, western) PMID:21741365
- Cnot9: (TS28, western) PMID:21741365
- Cnppd1: (TS28, knock-in reporter) PMID:24194600
- Cnr1: (TS28, RT-PCR)
- Cnr2: (TS28, RT-PCR)
- Cntf: (TS22, RNA in situ) PMID:17953485; (TS22, RNA in situ) PMID:14681479; 1 more
- Cntfr (ciliary neurotrophic factor receptor): (TS24, RT-PCR) PMID:15683542; (TS26, RT-PCR) PMID:15683542
- Cntn1: (TS22, RNA in situ) PMID:14681479
- Coasy: (TS28, northern) PMID:11980892; (TS22, RNA in situ) PMID:14681479
- Cobll1: (TS23, RNA in situ) PMID:21267068
- Cog7: (TS28, knock-in reporter) PMID:24194600
- Col11a1: (TS26, RT-PCR) PMID:8530046; (TS26, RT-PCR) PMID:8563024
- Col11a2: (TS28, RT-PCR) PMID:15112104
- Col13a1: (TS20, RNA in situ)
- Col14a1 (collagen, type XIV, alpha 1): (TS20, RNA in situ); (TS23, RNA in situ)
- Col15a1: (TS28, RT-PCR) PMID:9339358; (TS28, northern) PMID:9339358; 1 more
- Col16a1 (collagen, type XVI, alpha 1): (TS23, RNA in situ)
- Col18a1: (TS23, RNA in situ); (TS23, RNA in situ) PMID:21267068; 10 more
- Col19a1: (TS26, RT-PCR) PMID:9202028; (TS28, RT-PCR) PMID:9202028
- Col1a1 (collagen, type I, alpha 1): (TS19, RT-PCR) PMID:22432025; (TS22, RT-PCR) PMID:22432025; 3 more
- Col1a2 (collagen, type I, alpha 2): (TS28, knock-in reporter) PMID:24194600
- Col23a1: (TS21, RNA in situ); (TS28, western) PMID:16728390; 2 more
- Col27a1: (TS28, RT-PCR) PMID:12714037
- Col2a1: (TS20, RNA in situ) PMID:9119111; (TS23, RNA in situ) PMID:21267068; 1 more
- Col3a1: (TS23, RNA in situ); (TS21, RNA in situ)
- Col4a1: (TS27, RT-PCR) PMID:16565260; (TS28, RT-PCR) PMID:16565260; 5 more
- Col4a2: (TS26, RT-PCR) PMID:16565260; (TS28, RT-PCR) PMID:16565260; 2 more
- Col4a3: (TS28, knock-in reporter) PMID:24194600; (TS23, RNA in situ)
- Col4a5: (TS23, RNA in situ); (TS28, knock-in reporter) PMID:24194600; 1 more
- Col5a1: (TS26, northern) PMID:9582436; (TS21, RNA in situ); 2 more
- Col5a2: (TS20, RNA in situ); (TS23, RNA in situ)
- Col5a3: (TS26, RT-PCR) PMID:15908193
- Col6a1: (TS28, northern) PMID:8853993; (TS28, northern) PMID:17334655; 9 more
- Col6a2: (TS22, RNA in situ) PMID:12466854; (TS28, RT-PCR) PMID:12466854; 1 more
- Col6a3: (TS20, RNA in situ); (TS23, RNA in situ)
- Col6a4: (TS28, RT-PCR) PMID:21057832; (TS27, RT-PCR) PMID:18276594
- Col6a5: (TS28, RT-PCR) PMID:18276594; (TS27, RT-PCR) PMID:18276594
- Col6a6: (TS27, RT-PCR) PMID:18276594
- Col8a1: (TS26, RT-PCR) PMID:17425782
- Col9a1: (TS20, RNA in situ); (TS21, RNA in situ); 1 more
- Colec11: (TS21, immunohistochemistry) PMID:21258343
- Commd6: (TS28, northern) PMID:11829485
- Commd7 (COMM domain containing 7): (TS28, northern) PMID:12801642
- Commd9 (COMM domain containing 9): (TS28, knock-in reporter) PMID:24194600
- Comt: (TS22, RNA in situ) PMID:14681479; (TS28, knock-in reporter) PMID:24194600; 1 more
- Copg1: (TS22, RNA in situ) PMID:14681479
- Cops2: (TS22, RNA in situ) PMID:14681479; (TS28, northern) PMID:15183309; 2 more
- Cops3: (TS28, northern) PMID:12972600
- Cops5: (TS28, western) PMID:15183309; (TS28, northern) PMID:15183309
- Cops7a: (TS28, knock-in reporter) PMID:24194600
- Coq2: (TS28, knock-in reporter) PMID:24194600
- Coq6: (TS28, knock-in reporter) PMID:24194600
- Coq7 (demethyl-Q 7): (TS28, northern) PMID:11585841; (TS22, RNA in situ) PMID:14681479; 1 more
- Coq8b: (TS28, knock-in reporter) PMID:24194600
- Corin: (TS28, northern) PMID:10329693
- Coro1b: (TS28, northern) PMID:9778037; (TS23, immunohistochemistry) PMID:23562652
- Coro1c: (TS28, northern) PMID:9778037
- Coro7: (TS28, northern) PMID:15327992; (TS28, western) PMID:15327992
- Cox15 (cytochrome c oxidase assembly protein 15): (TS28, knock-in reporter) PMID:24194600
- Cox17: (TS28, northern) PMID:12370308
- Cox4i1: (TS28, RT-PCR); (TS22, RNA in situ) PMID:14681479; 1 more
- Cox4i2: (TS22, RNA in situ) PMID:14681479
- Cox5a: (TS22, RNA in situ) PMID:14681479
- Cox5b: (TS22, RNA in situ) PMID:14681479
- Cox5b-ps: (TS22, RNA in situ) PMID:14681479
- Cox6a1: (TS22, RNA in situ) PMID:14681479
- Cox6a2: (TS28, RNase protection) PMID:7592858
- Cox6b1: (TS22, RNA in situ) PMID:14681479
- Cox6b2: (TS22, RNA in situ) PMID:14681479
- Cox6c: (TS22, RNA in situ) PMID:14681479
- Cox7a1: (TS28, northern) PMID:9615220
- Cox7a2 (cytochrome c oxidase subunit 7A2): (TS28, northern) PMID:9615220; (TS22, RNA in situ) PMID:14681479
- Cox7b (cytochrome c oxidase subunit 7B): (TS22, RNA in situ) PMID:14681479
- Cox7b2 (cytochrome c oxidase subunit 7B2): (TS28, RT-PCR) PMID:34326397
- Cox7c: (TS28, knock-in reporter) PMID:24194600; (TS28, northern) PMID:9615220; 1 more
- Cox8a: (TS22, RNA in situ) PMID:14681479
- Cox8c: (TS28, RT-PCR) PMID:34326397
- Coxfa4: (TS26, RNA in situ); (TS23, RNA in situ) PMID:21267068; 2 more
- Coxfa4l2: (TS28, RT-PCR) PMID:31202927
- Cp: (TS28, RT-PCR); (TS28, knock-in reporter) PMID:24194600
- Cpa2: (TS23, RNA in situ) PMID:28705898
- Cpb1: (TS28, knock-in reporter) PMID:24194600
- Cpb2: (TS22, RNA in situ) PMID:14681479; (TS23, RNA in situ); 2 more
- Cpd: (TS28, RT-PCR) PMID:41026541; (TS22, RNA in situ) PMID:14681479
- Cpe: (TS22, RNA in situ) PMID:14681479
- Cpeb3: (TS22, RT-PCR) PMID:21518438; (TS25, RT-PCR) PMID:21518438
- Cpeb4: (TS28, western) PMID:27381259
- Cpgi5563: (TS28, RT-PCR) PMID:31354981
- Cphx1: (TS27, RT-PCR) PMID:17567914
- Cpm: (TS28, RT-PCR) PMID:19200403
- Cpn1: (TS23, RNA in situ) PMID:21267068; (TS28, knock-in reporter) PMID:24194600
- Cpne5: (TS28, western) PMID:18614158
- Cpt1a (carnitine palmitoyltransferase 1a, liver): (TS26, RNA in situ); (TS22, RNA in situ) PMID:14681479; 1 more
- Cpt1c: (TS26, RNA in situ); (TS22, RNA in situ) PMID:14681479; 1 more
- Cpt2: (TS22, RNA in situ) PMID:14681479
- Cpxm1 (carboxypeptidase X, M14 family member 1): (TS28, northern) PMID:10073577; (TS22, RNA in situ) PMID:14681479; 1 more
- Cpz: (TS22, RNA in situ) PMID:14681479
- Cr1l: (TS28, RT-PCR); (TS28, knock-in reporter) PMID:24194600
- Crabp1: (TS20, RNA in situ) PMID:1333403; (TS22, RNA in situ) PMID:1966045; 1 more
- Crabp2: (TS20, RNA in situ) PMID:1333403; (TS23, RNA in situ) PMID:21267068; 1 more
- Cradd: (TS20, knock-in reporter) PMID:15865046; (TS19, knock-in reporter) PMID:15865046; 2 more
- Crat: (TS22, RNA in situ) PMID:14681479
- Crb1: (TS28, RT-PCR) PMID:14684155
- Crb3: (TS22, RT-PCR) PMID:33737325; (TS23, RT-PCR) PMID:33737325; 2 more
- Crbn: (TS28, knock-in reporter) PMID:24194600
- Creb1: (TS26, western) PMID:12015964
- Creb3l1: (TS27, northern) PMID:10350641; (TS28, northern) PMID:10350641
- Crhr2 (corticotropin releasing hormone receptor 2): (TS28, RT-PCR) PMID:15514029
- Crim1: (TS25, western) PMID:17106887; (TS23, RT-PCR) PMID:17106887; 3 more
- Cript: (TS28, knock-in reporter) PMID:24194600
- Cripto: (TS28, northern) PMID:7881126
- Crisp1: (TS26, RT-PCR) PMID:40247090
- Crispld2: (TS20, RT-PCR) PMID:17670908; (TS27, western) PMID:17670908; 3 more
- Crk: (TS28, RNase protection) PMID:12894221; (TS28, western) PMID:7478571; 3 more
- Crkl (Crk like proto-oncogene, adaptor protein): (TS28, RT-PCR) PMID:14614146; (TS28, western) PMID:7478571; 1 more
- Crlf1: (TS24, RT-PCR) PMID:15683542; (TS20, RNA in situ) PMID:16545622
- Crls1 (cardiolipin synthase 1): (TS22, RNA in situ) PMID:14681479
- Crocc: (TS23, RNA in situ) PMID:21267068; (TS28, western) PMID:12427867
- Crot: (TS28, RT-PCR) PMID:28335007
- Crtap (cartilage associated protein): (TS20, RNA in situ)
- Crtc2: (TS22, RNA in situ) PMID:14681479
- Crx: (TS28, RT-PCR) PMID:15703187
- Cryaa: (TS28, RT-PCR) PMID:12466854; (TS22, RNA in situ) PMID:12466854
- Cryab: (TS28, northern) PMID:8989522
- Crybg1: (TS21, RNA in situ) PMID:9716656; (TS28, northern) PMID:9716656
- Crygs: (TS28, knock-in reporter) PMID:24194600
- Cryl1: (TS25, RNA in situ); (TS23, RNA in situ); 1 more
- Crym: (TS28, knock-in reporter) PMID:24194600; (TS25, RNA in situ); 4 more
- Cryzl1 (crystallin zeta like 1): (TS22, RNA in situ) PMID:14681479; (TS28, RT-PCR) PMID:12466854
- Cs: (TS22, RNA in situ) PMID:14681479; (TS22, RNA in situ) PMID:17626619
- Csad: (TS28, western) PMID:26327310; (TS28, RT-PCR) PMID:26327310
- Cse1l: (TS23, RNA in situ) PMID:21267068; (TS28, northern) PMID:11564884
- Csf1: (TS23, northern) PMID:8981362; (TS28, RT-PCR) PMID:20504948; 5 more
- Csf1r: (TS23, RNA in situ); (TS28, RT-PCR) PMID:20504948
- Csf2 (colony stimulating factor 2 (granulocyte-macrophage)): (TS25, RT-PCR) PMID:25263125
- Csgalnact1: (TS22, RNA in situ) PMID:14681479
- Csk: (TS28, knock-in reporter) PMID:24194600
- Csl: (TS22, RNA in situ) PMID:17626619; (TS22, RNA in situ) PMID:14681479
- Csnk1a1: (TS23, RNA in situ) PMID:21267068; (TS26, RNA in situ)
- Csnk1d: (TS23, RNA in situ) PMID:21267068
- Csnk1e: (TS23, RNA in situ) PMID:21267068
- Csnk1g2: (TS23, RNA in situ) PMID:21267068
- Csnk2a1 (casein kinase 2, alpha 1 polypeptide): (TS28, RT-PCR); (TS22, RNA in situ) PMID:14681479; 1 more
- Csnk2a2: (TS23, RNA in situ) PMID:21267068; (TS22, RNA in situ) PMID:14681479
- Csnk2b: (TS23, RNA in situ) PMID:21267068
- Cspg4: (TS28, knock-in reporter) PMID:24194600; (TS26, RNA in situ) PMID:41293966
- Cspp1: (TS28, RT-PCR) PMID:17431699; (TS23, RNA in situ) PMID:21267068; 1 more
- Csrnp1: (TS28, northern) PMID:17726538
- Csrnp2: (TS28, northern) PMID:17726538
- Csrnp3: (TS28, RT-PCR) PMID:18291095; (TS28, RT-PCR) PMID:17433858; 2 more
- Csrp1: (TS26, RNA in situ); (TS22, RNA in situ) PMID:14681479; 6 more
- Csrp2: (TS28, northern) PMID:9815145; (TS28, northern) PMID:11748300
- Csrp3: (TS28, northern) PMID:9815145
- Cstb: (TS22, RNA in situ) PMID:14681479; (TS22, RNA in situ) PMID:12466854; 1 more
- Cstf3: (TS28, northern) PMID:10568747
- Ctbp1: (TS28, northern) PMID:10567582
- Ctbp2: (TS28, northern) PMID:10567582; (TS23, RNA in situ) PMID:21267068
- Ctcf: (TS28, RT-PCR); (TS26, immunohistochemistry) PMID:38951485; 1 more
- Ctdsp1: (TS28, knock-in reporter) PMID:24194600
- Ctdspl: (TS28, knock-in reporter) PMID:24194600
- Ctdspl2: (TS28, knock-in reporter) PMID:24194600
- Ctf1: (TS23, immunohistochemistry) PMID:8625793
- Ctf2: (TS22, RNA in situ) PMID:15051883
- Cth: (TS28, northern) PMID:15038791; (TS23, western) PMID:15038791; 4 more
- Cthrc1: (TS20, RNA in situ); (TS22, RNA in situ) PMID:25369991; 1 more
- Ctnna1: (TS27, western) PMID:10417825; (TS21, western) PMID:10417825; 6 more
- Ctnnb1: (TS21, RT-PCR) PMID:24852369; (TS23, western) PMID:10417825; 20 more
- Ctnnbip1: (TS28, knock-in reporter) PMID:24194600; (TS23, RNA in situ) PMID:21267068
- Ctnnd1: (TS26, RNA in situ); (TS23, RNA in situ) PMID:21267068; 1 more
- Ctps1: (TS22, RNA in situ) PMID:14681479
- Ctps2: (TS22, RNA in situ) PMID:14681479
- Cts8 (cathepsin 8): (TS28, northern) PMID:10885754
- Ctsb: (TS28, RNase protection) PMID:10600178; (TS28, western) PMID:12775715; 1 more
- Ctsc: (TS28, RT-PCR)
- Ctse: (TS23, RNA in situ) PMID:21267068
- Ctsh: (TS28, western) PMID:12775715; (TS28, knock-in reporter) PMID:24194600; 1 more
- Ctsk: (TS28, northern) PMID:8814310; (TS28, RT-PCR) PMID:12652657
- Ctsl: (TS28, western) PMID:12775715; (TS28, RNase protection) PMID:10600178
- Ctso: (TS28, knock-in reporter) PMID:24194600
- Cttn: (TS28, knock-in reporter) PMID:24194600
- Ctxn3: (TS21, RNA in situ); (TS23, RNA in situ)
- Ctxnd1: (TS28, RT-PCR) PMID:29716997; (TS27, RT-PCR) PMID:29716997; 1 more
- Cubn: (TS28, RT-PCR) PMID:33737325; (TS25, RT-PCR) PMID:33737325; 4 more
- Cul1 (cullin 1): (TS28, western) PMID:10531039
- Cul3: (TS28, western) PMID:10500095
- Cul4a: (TS28, knock-in reporter) PMID:24194600; (TS28, western) PMID:28178526
- Cul5: (TS28, knock-in reporter) PMID:24194600
- Cux1: (TS28, immunohistochemistry) PMID:18356167; (TS22, northern) PMID:8840273; 8 more
- Cwc27: (TS28, knock-in reporter) PMID:24194600
- Cx3cl1: (TS28, RT-PCR) PMID:15748167
- Cxadr: (TS23, RNA in situ) PMID:21267068; (TS27, northern) PMID:10814828; 4 more
- Cxcl12: (TS20, RT-PCR) PMID:22432025; (TS21, RT-PCR) PMID:16581055; 17 more
- Cxcl14: (TS23, RNA in situ) PMID:28705898; (TS28, RT-PCR) PMID:38338930
- Cxcl3: (TS28, knock-in reporter) PMID:24194600
- Cxcr3: (TS28, RT-PCR)
- Cxcr4: (TS22, RT-PCR) PMID:22432025; (TS19, RT-PCR) PMID:22432025; 4 more
- Cxxc4: (TS26, RNA in situ); (TS23, RNA in situ) PMID:21267068; 1 more
- Cyb561: (TS28, northern) PMID:9778036; (TS28, knock-in reporter) PMID:24194600
- Cyb5d1: (TS28, knock-in reporter) PMID:24194600
- Cyb5d2: (TS28, RT-PCR) PMID:19968755; (TS28, knock-in reporter) PMID:24194600
- Cyb5r1: (TS22, RNA in situ) PMID:14681479
- Cyb5r3: (TS28, knock-in reporter) PMID:24194600
- Cyb5r4 (cytochrome b5 reductase 4): (TS23, RNA in situ) PMID:21267068
- Cybb (cytochrome b-245, beta polypeptide): (TS28, RT-PCR)
- Cycs: (TS26, RNA in situ); (TS28, RNA in situ)
- Cyp11a1 (cytochrome P450, family 11, subfamily a, polypeptide 1): (TS28, RT-PCR) PMID:12745259
- Cyp17a1: (TS28, RT-PCR) PMID:12745259
- Cyp1a1: (TS28, RT-PCR) PMID:12745259; (TS28, RT-PCR) PMID:15752708
- Cyp1b1: (TS22, RNA in situ) PMID:14681479; (TS23, RNA in situ) PMID:21386911; 3 more
- Cyp20a1: (TS28, RT-PCR) PMID:12745259
- Cyp21a1: (TS28, RT-PCR) PMID:12745259
- Cyp24a1: (TS26, RT-PCR) PMID:12674325; (TS26, RT-PCR) PMID:23895994; 4 more
- Cyp26a1: (TS22, RNA in situ) PMID:11744378
- Cyp26b1: (TS23, RNA in situ) PMID:32001436; (TS22, RNA in situ) PMID:14681479; 2 more
- Cyp27a1: (TS28, RT-PCR) PMID:12745259; (TS28, knock-in reporter) PMID:24194600
- Cyp27b1: (TS27, RT-PCR) PMID:12674325; (TS23, RT-PCR) PMID:12674325; 9 more
- Cyp2a4: (TS28, RT-PCR) PMID:12745259
- Cyp2b10: (TS28, RT-PCR) PMID:22154759
- Cyp2b19: (TS22, RNA in situ) PMID:14681479
- Cyp2c23: (TS28, knock-in reporter) PMID:24194600
- Cyp2c29: (TS28, RT-PCR) PMID:12745259
- Cyp2c40: (TS28, RT-PCR) PMID:12745259
- Cyp2d10: (TS22, RNA in situ) PMID:14681479
- Cyp2d22: (TS28, RT-PCR) PMID:12745259
- Cyp2d26: (TS26, RNA in situ) PMID:32179912; (TS28, RT-PCR) PMID:12745259
- Cyp2d9: (TS22, RNA in situ) PMID:14681479; (TS28, RT-PCR) PMID:12745259
- Cyp2e1: (TS28, RT-PCR) PMID:15752708; (TS28, knock-in reporter) PMID:24194600
- Cyp2f2: (TS28, RT-PCR) PMID:12745259
- Cyp2j5: (TS28, western) PMID:10364221; (TS27, western) PMID:10364221; 4 more
- Cyp2j6: (TS28, RNA in situ); (TS22, RNA in situ) PMID:14681479
- Cyp2s1: (TS28, RT-PCR) PMID:15752708; (TS28, RT-PCR) PMID:12745259
- Cyp2u1: (TS28, knock-in reporter) PMID:24194600; (TS28, RT-PCR) PMID:15752708
- Cyp39a1: (TS22, RNA in situ) PMID:14681479; (TS28, RT-PCR) PMID:12745259
- Cyp3a11: (TS28, RT-PCR) PMID:12745259; (TS28, RT-PCR) PMID:22154759; 2 more
- Cyp3a13: (TS28, RT-PCR) PMID:12745259
- Cyp46a1 (cytochrome P450, family 46, subfamily a, polypeptide 1): (TS28, RT-PCR) PMID:12745259
- Cyp4a10: (TS23, RNA in situ) PMID:21386911; (TS23, RNA in situ); 1 more
- Cyp4a12a: (TS28, RNA in situ)
- Cyp4a12b: (TS28, RNA in situ)
- Cyp4a14: (TS28, RT-PCR) PMID:12745259; (TS28, RT-PCR) PMID:22154759; 2 more
- Cyp4b1 (cytochrome P450, family 4, subfamily b, polypeptide 1): (TS28, RT-PCR) PMID:15752708; (TS28, RT-PCR) PMID:12745259
- Cyp4f13: (TS28, RT-PCR) PMID:12745259; (TS22, RNA in situ) PMID:14681479
- Cyp4f16: (TS28, knock-in reporter) PMID:24194600
- Cyp4x1 (cytochrome P450, family 4, subfamily x, polypeptide 1): (TS23, RNA in situ) PMID:21386911; (TS23, RNA in situ); 1 more
- Cyp51: (TS28, RT-PCR) PMID:12745259; (TS20, RNA in situ); 1 more
- Cyp7b1: (TS26, RNA in situ); (TS22, RNA in situ) PMID:14681479; 4 more
- Cyren: (TS28, knock-in reporter) PMID:24194600
- Cys1: (TS22, RT-PCR) PMID:33737325; (TS28, northern) PMID:11854326; 6 more
- Cytip: (TS28, knock-in reporter) PMID:24194600
- Cytl1: (TS28, RT-PCR) PMID:17644814; (TS28, RT-PCR) PMID:32736681
- Cyyr1: (TS28, RT-PCR) PMID:12466854
- D030025E07Rik: (TS28, RT-PCR) PMID:34861058
- D11Pas14: (TS28, RT-PCR) PMID:12383505
- D11Pas17: (TS28, RT-PCR) PMID:12383505
- D11Pas21: (TS28, RT-PCR) PMID:12383505
- D11Pas22: (TS28, RT-PCR) PMID:12383505
- D11Pas23: (TS28, RT-PCR) PMID:12383505
- D11Pas27: (TS28, RT-PCR) PMID:12383505
- D11Pas29: (TS28, RT-PCR) PMID:12383505
- D11Pas30: (TS28, RT-PCR) PMID:12383505
- D11Pas33: (TS28, RT-PCR) PMID:12383505
- D11Pas42: (TS28, RT-PCR) PMID:12383505
- D11Pas48: (TS28, RT-PCR) PMID:12383505
- D11Pas49: (TS28, RT-PCR) PMID:12383505
- D11Pas56: (TS28, RT-PCR) PMID:12383505
- D11Pas57: (TS28, RT-PCR) PMID:12383505
- D11Pas59: (TS28, RT-PCR) PMID:12383505
- D11Pas61: (TS28, RT-PCR) PMID:12383505
- D11Pas70: (TS28, RT-PCR) PMID:12383505
- D11Pas73: (TS28, RT-PCR) PMID:12383505
- D11Pas74: (TS28, RT-PCR) PMID:12383505
- D11Pas75: (TS28, RT-PCR) PMID:12383505
- D11Pas76: (TS28, RT-PCR) PMID:12383505
- D11Pas77: (TS28, RT-PCR) PMID:12383505
- D11Pas78: (TS28, RT-PCR) PMID:12383505
- D130062J21Rik: (TS20, RNA in situ)
- D16Ertd472e: (TS22, RNA in situ) PMID:14681479; (TS28, RT-PCR) PMID:12466854
- D17H6S56E-5: (TS23, RNA in situ) PMID:28705898; (TS20, RNA in situ) PMID:32017326
- D1Pas1: (TS28, knock-in reporter) PMID:24194600
- D630008O14Rik: (TS24, RT-PCR) PMID:29716997; (TS27, RT-PCR) PMID:29716997; 1 more
- D630024D03Rik: (TS28, RT-PCR) PMID:29716997; (TS24, RT-PCR) PMID:29716997; 1 more
- D630029K05Rik (RIKEN cDNA D630029K05 gene): (TS24, RT-PCR) PMID:29716997; (TS28, RT-PCR) PMID:29716997; 1 more
- D630045J12Rik: (TS23, RNA in situ) PMID:21267068
- Daam1: (TS21, RT-PCR) PMID:24852369; (TS28, RT-PCR) PMID:26272686; 1 more
- Daam2: (TS28, knock-in reporter) PMID:24194600; (TS28, RT-PCR) PMID:26272686; 1 more
- Dab1: (TS22, RNA in situ) PMID:14681479; (TS28, northern) PMID:9009273
- Dab2: (TS28, RNA in situ); (TS28, northern) PMID:10340473; 2 more
- Dach1: (TS19, RT-PCR) PMID:22432025; (TS28, RNase protection) PMID:10502110; 6 more
- Dact1: (TS28, RT-PCR) PMID:24681206; (TS23, RNA in situ); 3 more
- Dact2: (TS22, RNA in situ) PMID:16881060; (TS23, RT-PCR) PMID:20685821; 6 more
- Dact3: (TS28, northern) PMID:16881060
- Dad1: (TS22, RNA in situ) PMID:14681479; (TS28, RT-PCR)
- Dag1: (TS23, RNA in situ) PMID:8589441; (TS20, RNA in situ); 11 more
- Dao: (TS26, RNA in situ) PMID:32179912; (TS22, RNA in situ) PMID:14681479
- Dap3 (death associated protein 3): (TS28, northern) PMID:11017876; (TS25, northern) PMID:11017876
- Dapk1: (TS28, western) PMID:11485996; (TS28, knock-in reporter) PMID:24194600; 1 more
- Dars1: (TS22, RNA in situ) PMID:14681479
- Dars2: (TS22, RNA in situ) PMID:14681479
- Daxx: (TS28, RT-PCR) PMID:15112104
- Dazap1: (TS22, RNA in situ) PMID:14681479; (TS28, northern) PMID:11604102
- Dazap2: (TS28, northern) PMID:14530442
- Dbf4: (TS28, knock-in reporter) PMID:24194600
- Dbn1: (TS28, RT-PCR) PMID:11991718; (TS25, RT-PCR) PMID:11991718; 1 more
- Dbnl: (TS28, northern) PMID:10637315; (TS28, western) PMID:10637315
- Dbr1: (TS23, RNA in situ) PMID:21267068; (TS28, knock-in reporter) PMID:24194600
- Dbt: (TS22, RNA in situ) PMID:14681479
- Dcaf10: (TS28, knock-in reporter) PMID:24194600
- Dcaf8: (TS28, western) PMID:28178526
- Dcc: (TS28, RT-PCR) PMID:8570174
- Dcdc2a: (TS26, RNA in situ); (TS22, RNA in situ) PMID:16869982
- Dchs1 (dachsous cadherin related 1): (TS28, RT-PCR) PMID:16059920
- Dclk1: (TS22, RNA in situ) PMID:16869982
- Dclk2: (TS22, RNA in situ) PMID:14681479; (TS22, RNA in situ) PMID:16869982
- Dcn: (TS20, RNA in situ); (TS20, RT-PCR) PMID:19998061; 8 more
- Dcp1a: (TS28, western) PMID:33813271
- Dcp2: (TS24, western) PMID:21070968; (TS27, RT-PCR) PMID:29912646; 8 more
- Dcps: (TS28, knock-in reporter) PMID:24194600
- Dctd: (TS22, RNA in situ) PMID:14681479; (TS23, RNA in situ) PMID:28705898; 1 more
- Dctn2: (TS28, knock-in reporter) PMID:24194600
- Dctn5 (dynactin 5): (TS25, RT-PCR) PMID:17251353

Identifier: EMAPA:17373
Parent terms: is a organ; part of urinary system
Child terms with annotated genes: metanephric mesenchyme (1186); primitive collecting duct (1344); renal pelvis (372); renal cortex (2616); nephrogenic interstitium (152); early nephron (1143); renal calyx (293); renal capsule (71); renal medulla (803); cap mesenchyme (1049); pretubular aggregate (84); renal vesicle (193); comma-shaped body (168); ureteric trunk (1131); nephrogenic zone (1502); s-shaped body (370); capillary loop renal corpuscle (172); renal tubule (779); developing vasculature of metanephros (23); collecting duct (1425); stage IV immature nephron (847); mature nephron (862); renal interstitium (1299); renal capillary (44); renal small blood vessel (97); metanephros epithelium (205); metanephros glomerular epithelium (2); nephron (1231); renal corpuscle (32); metanephros parietal epithelium (45); metanephros visceral epithelium (140); mesenchyme of metanephros (269); renal lymphatic (6)
